Organism: Saccharomyces cerevisiae S288C
Source: Gene Ontology annotations
Aspect: biological process
Evidence codes: IDA direct assay; IGI genetic interaction; IMP mutant phenotype

Genes annotated directly (5):
- BUD6 (formin-mediated actin nucleation enhancer): involved in, IDA PMID:14657240; IGI with PFY1 PMID:14657240; IDA PMID:15923184
- GIC2 (Gic2p): involved in, IMP PMID:22918946
- PFY1 (profilin): involved in, IDA PMID:12134165; IMP PMID:12134165
- RHO3 (Rho family GTPase RHO3): involved in, IGI with BNI1 PMID:12810699; IMP PMID:12810699
- RHO4 (Rho family GTPase RHO4): involved in, IGI with RHO3 PMID:12810699; IGI with BNI1 PMID:12810699

GO term: positive regulation of formin-nucleated actin cable assembly
Any process that increases the rate, frequency, or extent of formin-nucleated actin cable assembly. Formin-nucleated actin cable assembly is the aggregation, arrangement and bonding together of a set of components to form a formin-nucleated actin cable. A formin-nucleated actin cable is an actin filament bundle that consists of short filaments organized into bundles of uniform polarity, and is nucleated by formins.
Identifier: GO:0090338
Parent terms: is a positive regulation of actin filament bundle assembly; is a regulation of formin-nucleated actin cable assembly
Regulates: positively regulates formin-nucleated actin cable assembly
